platelet-type bleeding disorder 11
Homo sapiens, Rat Genome Database disease ontology annotations

A blood platelet disease characterized by autosomal recessive inheritance of mild to moderate bleeding and defective platelet activation and aggregation in response to collagen that has material basis in compound heterozygous mutation in the GP6 gene on chromosome 19q13.

Identifier: DOID:0111057
Synonyms: BDPLT11; GLYCOPROTEIN VI DEFICIENCY; GP6-related condition; GP VI deficiency
Parent terms: is a autosomal recessive disease; is a blood platelet disease; is a Inherited Blood Coagulation Disease; is a Hemorrhage
Evidence codes: IAGP association of genotype and phenotype

Genes annotated directly (1):
- GP6 (glycoprotein VI platelet): IAGP from ClinVar; IAGP from OMIM; IAGP from ClinVar PMID:19549989; 4 more
